Organism: Bos taurus
Source: Gene Ontology annotations
Aspect: biological process
Evidence codes: IEA electronic annotation

Genes annotated directly (1):
- KRT13 (keratin 13): involved in, IEA

Further genes annotated to more specific terms (7):
- PPP1R15A (protein phosphatase 1 regulatory subunit 15A)
- EIF2S1 (eukaryotic translation initiation factor 2 subunit alpha)
- SESN2 (sestrin 2)
- DNAJC3 (DnaJ heat shock protein family (Hsp40) member C3)
- EIF4G1 (eukaryotic translation initiation factor 4 gamma 1)
- IMPACT (impact RWD domain protein)
- RBM4 (RNA binding motif protein 4)

GO term: regulation of translation in response to stress
Modulation of the frequency, rate or extent of translation as a result of a stimulus indicating the organism is under stress. The stress is usually, but not necessarily, exogenous (e.g. temperature, humidity, ionizing radiation).
Identifier: GO:0043555
Synonyms: translational stress response
Parent terms: is a regulation of translation; part of cellular response to stress
Child terms with annotated genes: negative regulation of translation in response to stress (3); positive regulation of translation in response to stress (2); regulation of translation in response to endoplasmic reticulum stress (5); regulation of translational initiation in response to stress (4); regulation of cytoplasmic translation in response to stress (1)
